Organism: Saccharomyces cerevisiae S288C
Source: Saccharomyces Genome Database phenotype annotations

Genes whose perturbation gives this phenotype (145):
- AIM26 (Aim26p): null, homozygous diploid, systematic mutation set PMID:24260565
- ALF1 (Alf1p): null, homozygous diploid, systematic mutation set PMID:24260565
- ALG8 (dolichyl-P-Glc:Glc1Man(9)GlcNAc(2)-PP-dolichol alpha-1,3-glucosyltransferase): null, homozygous diploid, systematic mutation set PMID:24260565
- ARO2 (bifunctional chorismate synthase/riboflavin reductase): null, homozygous diploid, systematic mutation set PMID:24260565
- ARO3 (3-deoxy-7-phosphoheptulonate synthase ARO3): null, homozygous diploid, systematic mutation set PMID:24260565
- ARP1 (actin-related protein 1): null, homozygous diploid, systematic mutation set PMID:24260565
- ATP17 (F1F0 ATP synthase subunit f): null, homozygous diploid, systematic mutation set PMID:24260565
- BAP2 (branched-chain amino acid permease BAP2): null, homozygous diploid, systematic mutation set PMID:24260565
- BRE5 (Bre5p): null, homozygous diploid, systematic mutation set PMID:24260565
- BRP1 (Brp1p): null, homozygous diploid, systematic mutation set PMID:24260565
- BST1 (Bst1p): null, homozygous diploid, systematic mutation set PMID:24260565
- CBP2 (Cbp2p): null, homozygous diploid, systematic mutation set PMID:24260565
- CDC73 (Cdc73p): null, homozygous diploid PMID:24260565; null, homozygous diploid, systematic mutation set PMID:24260565
- CHS5 (Chs5p): null, homozygous diploid, systematic mutation set PMID:24260565
- COG7 (Golgi transport complex subunit COG7): null, homozygous diploid, systematic mutation set PMID:24260565
- COG8 (Golgi transport complex subunit COG8): null, homozygous diploid, systematic mutation set PMID:24260565
- COQ4 (ubiquinone biosynthesis protein COQ4): null, homozygous diploid, systematic mutation set PMID:24260565
- COQ9 (ubiquinone biosynthesis protein COQ9): null, homozygous diploid, systematic mutation set PMID:24260565
- COX10 (protoheme IX farnesyltransferase): null, homozygous diploid, systematic mutation set PMID:24260565
- COX11 (Cox11p): null, homozygous diploid, systematic mutation set PMID:24260565
- COX15 (Cox15p): null, homozygous diploid, systematic mutation set PMID:24260565
- COX20 (Cox20p): null, homozygous diploid, systematic mutation set PMID:24260565
- COX23 (Cox23p): null, homozygous diploid, systematic mutation set PMID:24260565
- CSM1 (Csm1p): null, homozygous diploid, systematic mutation set PMID:24260565
- CTK3 (Ctk3p): null, homozygous diploid PMID:24260565
- CUE1 (Cue1p): null, homozygous diploid, systematic mutation set PMID:24260565
- DAL81 (Dal81p): null, homozygous diploid PMID:24260565; null, homozygous diploid, systematic mutation set PMID:24260565
- DCS1 (5'-(N(7)-methyl 5'-triphosphoguanosine)-(mRNA) diphosphatase): null, homozygous diploid, systematic mutation set PMID:24260565
- DFG5 (putative mannan endo-1,6-alpha-mannosidase): null, homozygous diploid, systematic mutation set PMID:24260565
- DST1 (transcription elongation factor DST1): null, homozygous diploid PMID:24260565; null, homozygous diploid, systematic mutation set PMID:24260565
- ELF1 (Elf1p): null, homozygous diploid, systematic mutation set PMID:24260565
- ERG5 (C-22 sterol desaturase): null, homozygous diploid, systematic mutation set PMID:24260565
- ERV14 (cornichon family protein): null, homozygous diploid, systematic mutation set PMID:24260565
- FLC2 (flavin adenine dinucleotide transporter FLC2): null, homozygous diploid, systematic mutation set PMID:24260565
- GCN20 (putative AAA family ATPase GCN20): null, homozygous diploid, systematic mutation set PMID:24260565
- GCN3 (translation initiation factor eIF2B subunit alpha): null, homozygous diploid, systematic mutation set PMID:24260565
- GET1 (GET complex subunit GET1): null, homozygous diploid, systematic mutation set PMID:24260565
- GET3 (guanine nucleotide exchange factor GET3): null, homozygous diploid, systematic mutation set PMID:24260565
- GSF2 (Gsf2p): null, homozygous diploid, systematic mutation set PMID:24260565
- GSH1 (glutamate--cysteine ligase): null, homozygous diploid, systematic mutation set PMID:24260565
- GYP1 (GTPase-activating protein GYP1): null, homozygous diploid, systematic mutation set PMID:24260565
- HAC1 (transcription factor HAC1): null, homozygous diploid, systematic mutation set PMID:24260565
- HPR1 (Hpr1p): null, homozygous diploid PMID:24260565
- HXK2 (hexokinase 2): null, homozygous diploid PMID:24260565; null, homozygous diploid, systematic mutation set PMID:24260565
- HXT12 (pseudo): null, homozygous diploid, systematic mutation set PMID:24260565
- ICE2 (Ice2p): null, homozygous diploid, systematic mutation set PMID:24260565
- IMG2 (mitochondrial 54S ribosomal protein mL49 IMG2): null, homozygous diploid, systematic mutation set PMID:24260565
- IRA2 (Ras GTPase activating protein IRA2): null, homozygous diploid PMID:24260565; null, homozygous diploid, systematic mutation set PMID:24260565
- IRS4 (Irs4p): null, homozygous diploid PMID:24260565; null, homozygous diploid, systematic mutation set PMID:24260565
- LAM1 (Lam1p): null, homozygous diploid PMID:24260565; null, homozygous diploid, systematic mutation set PMID:24260565
- LRS4 (Lrs4p): null, homozygous diploid, systematic mutation set PMID:24260565
- MFT1 (Mft1p): null, homozygous diploid PMID:24260565; null, homozygous diploid, systematic mutation set PMID:24260565
- MGM101 (Mgm101p): null, homozygous diploid, systematic mutation set PMID:24260565
- MIP1 (DNA-directed DNA polymerase gamma MIP1): null, homozygous diploid, systematic mutation set PMID:24260565
- MOT3 (Mot3p): null, homozygous diploid PMID:24260565; null, homozygous diploid, systematic mutation set PMID:24260565
- MRP20 (mitochondrial 54S ribosomal protein uL23m MRP20): null, homozygous diploid, systematic mutation set PMID:24260565
- MRPL33 (mitochondrial 54S ribosomal protein uL30m MRPL33): null, homozygous diploid, systematic mutation set PMID:24260565
- MRPL35 (mitochondrial 54S ribosomal protein mL38 MRPL35): null, homozygous diploid, systematic mutation set PMID:24260565
- MRPL51 (mitochondrial 54S ribosomal protein mL43 MRPL51): null, homozygous diploid, systematic mutation set PMID:24260565
- MRS1 (Mrs1p): null, homozygous diploid, systematic mutation set PMID:24260565
- MSM1 (methionine--tRNA ligase MSM1): null, homozygous diploid, systematic mutation set PMID:24260565
- MTG2 (putative GTPase MTG2): null, homozygous diploid, systematic mutation set PMID:24260565
- NPR2 (nitrogen permease regulating protein NPR2): null, homozygous diploid, systematic mutation set PMID:24260565
- NSG1 (Nsg1p): null, homozygous diploid, systematic mutation set PMID:24260565
- OCA1 (putative tyrosine protein phosphatase OCA1): null, homozygous diploid, systematic mutation set PMID:24260565
- OPI3 (bifunctional phosphatidyl-N-methylethanolamine N-methyltransferase/phosphatidyl-N-dimethylethanolamine N-methyltransferase): null, homozygous diploid, systematic mutation set PMID:24260565
- OSH3 (oxysterol-binding protein related protein OSH3): null, homozygous diploid, systematic mutation set PMID:24260565
- OXA1 (membrane insertase OXA1): null, homozygous diploid, systematic mutation set PMID:24260565
- PBP1 (Pbp1p): null, homozygous diploid, systematic mutation set PMID:24260565
- PDR1 (drug-responsive transcription factor PDR1): null, homozygous diploid PMID:24260565; null, homozygous diploid, systematic mutation set PMID:24260565
- PDR5 (ATP-binding cassette multidrug transporter PDR5): null, homozygous diploid PMID:24260565; null, homozygous diploid, systematic mutation set PMID:24260565
- PET122 (Pet122p): null, homozygous diploid, systematic mutation set PMID:24260565
- PET494 (Pet494p): null, homozygous diploid, systematic mutation set PMID:24260565
- PET54 (Pet54p): null, homozygous diploid, systematic mutation set PMID:24260565
- PEX6 (AAA family ATPase peroxin 6): null, homozygous diploid, systematic mutation set PMID:24260565
- PGD1 (Pgd1p): null, homozygous diploid, systematic mutation set PMID:24260565
- PHO4 (phosphate-sensing transcription factor PHO4): null, homozygous diploid, systematic mutation set PMID:24260565
- PRM9 (pheromone-regulated DUP240 family protein PRM9): null, homozygous diploid, systematic mutation set PMID:24260565
- PSG1 (Psg1p): null, homozygous diploid, systematic mutation set PMID:24260565
- PTH1 (aminoacyl-tRNA hydrolase): null, homozygous diploid, systematic mutation set PMID:24260565
- PTK2 (protein kinase PTK2): null, homozygous diploid, systematic mutation set PMID:24260565
- PTR2 (Ptr2p): null, homozygous diploid, systematic mutation set PMID:24260565
- PYP1 (putative phosphoric monoester hydrolase): null, homozygous diploid, systematic mutation set PMID:24260565
- QCR8 (ubiquinol--cytochrome-c reductase subunit 8): null, homozygous diploid, systematic mutation set PMID:24260565
- QCR9 (ubiquinol--cytochrome-c reductase subunit 9): null, homozygous diploid, systematic mutation set PMID:24260565
- RAD6 (E2 ubiquitin-conjugating protein RAD6): null, homozygous diploid PMID:24260565
- REG1 (protein phosphatase regulator REG1): null, homozygous diploid, systematic mutation set PMID:24260565
- RGL1 (Rgl1p): null, homozygous diploid, systematic mutation set PMID:24260565
- RPB9 (DNA-directed RNA polymerase II core subunit RPB9): null, homozygous diploid PMID:24260565
- RPE1 (ribulose-phosphate 3-epimerase RPE1): null, homozygous diploid, systematic mutation set PMID:24260565
- RPL34B (60S ribosomal protein eL34 RPL34B): null, homozygous diploid, systematic mutation set PMID:24260565
- RPN4 (stress-regulated transcription factor RPN4): null, homozygous diploid PMID:24260565; null, homozygous diploid, systematic mutation set PMID:24260565
- RSM22 (tRNA methyltransferase RSM22): null, homozygous diploid, systematic mutation set PMID:24260565
- RTF1 (RNA polymerase-associated protein): null, homozygous diploid PMID:24260565
- RTT106 (Rtt106p): null, homozygous diploid, systematic mutation set PMID:24260565
- RUD3 (Rud3p): null, homozygous diploid, systematic mutation set PMID:24260565
- RVS161 (amphiphysin-like protein RVS161): null, homozygous diploid, systematic mutation set PMID:24260565
- SAC3 (Sac3p): null, homozygous diploid PMID:24260565
- SEC66 (Sec63 complex subunit SEC66): null, homozygous diploid, systematic mutation set PMID:24260565
- SIS2 (phosphopantothenoylcysteine decarboxylase complex subunit SIS2): null, homozygous diploid, systematic mutation set PMID:24260565
- SIW14 (putative tyrosine protein phosphatase SIW14): null, homozygous diploid, systematic mutation set PMID:24260565
- SND3 (Snd3p): null, homozygous diploid, systematic mutation set PMID:24260565
- SNF6 (Snf6p): null, homozygous diploid PMID:24260565
- SPF1 (ion-transporting P-type ATPase SPF1): null, homozygous diploid, systematic mutation set PMID:24260565
- SPT20 (Spt20p): null, homozygous diploid PMID:24260565
- SPT4 (transcription elongation factor SPT4): null, homozygous diploid PMID:24260565; null, homozygous diploid, systematic mutation set PMID:24260565
- STP1 (Stp1p): null, homozygous diploid PMID:24260565; null, homozygous diploid, systematic mutation set PMID:24260565
- SWF1 (palmitoyltransferase SWF1): null, homozygous diploid, systematic mutation set PMID:24260565
- SYS1 (Sys1p): null, homozygous diploid, systematic mutation set PMID:24260565
- THO2 (Tho2p): null, homozygous diploid PMID:24260565
- THP1 (Thp1p): null, homozygous diploid PMID:24260565
- THP2 (Thp2p): null, homozygous diploid PMID:24260565; null, homozygous diploid, systematic mutation set PMID:24260565
- THR4 (threonine synthase THR4): null, homozygous diploid, systematic mutation set PMID:24260565
- TIM18 (Tim18p): null, homozygous diploid, systematic mutation set PMID:24260565
- TKL1 (transketolase TKL1): null, homozygous diploid PMID:24260565; null, homozygous diploid, systematic mutation set PMID:24260565
- TMC1 (Tmc1p): null, homozygous diploid, systematic mutation set PMID:24260565
- TRP1 (phosphoribosylanthranilate isomerase TRP1): null, homozygous diploid, systematic mutation set PMID:24260565
- TRP4 (anthranilate phosphoribosyltransferase): null, homozygous diploid PMID:24260565; null, homozygous diploid, systematic mutation set PMID:24260565
- TRS65 (Trs65p): null, homozygous diploid, systematic mutation set PMID:24260565
- UBC7 (E2 ubiquitin-conjugating protein UBC7): null, homozygous diploid, systematic mutation set PMID:24260565
- UBP3 (mRNA-binding ubiquitin-specific protease UBP3): null, homozygous diploid, systematic mutation set PMID:24260565
- URA2 (bifunctional carbamoylphosphate synthetase/aspartate transcarbamylase): null, homozygous diploid, systematic mutation set PMID:24260565
- URA4 (dihydroorotase): null, homozygous diploid, systematic mutation set PMID:24260565
- URE2 (glutathione peroxidase): null, homozygous diploid PMID:24260565; null, homozygous diploid, systematic mutation set PMID:24260565
- VPS52 (Vps52p): null, homozygous diploid, systematic mutation set PMID:24260565
- YAK1 (serine/threonine protein kinase YAK1): null, homozygous diploid, systematic mutation set PMID:24260565
- YBL012C: null, homozygous diploid, systematic mutation set PMID:24260565
- YDR008C: null, homozygous diploid, systematic mutation set PMID:24260565
- YDR203W: null, homozygous diploid, systematic mutation set PMID:24260565
- YDR230W: null, homozygous diploid, systematic mutation set PMID:24260565
- YDR455C: null, homozygous diploid, systematic mutation set PMID:24260565
- YEL045C: null, homozygous diploid, systematic mutation set PMID:24260565
- YER084W (uncharacterized protein): null, homozygous diploid, systematic mutation set PMID:24260565
- YGL149W (uncharacterized protein): null, homozygous diploid, systematic mutation set PMID:24260565
- YGR064W: null, homozygous diploid, systematic mutation set PMID:24260565
- YGR153W (uncharacterized protein): null, homozygous diploid, systematic mutation set PMID:24260565
- YGR228W: null, homozygous diploid, systematic mutation set PMID:24260565
- YIM2 (Dubious open reading frame; unlikely to encode a functional protein, based on available experimental and comparative sequence data; not conserved in closely related Saccharomyces species; 5% of ORF overlaps the verified gene IMP1): null, homozygous diploid, systematic mutation set PMID:24260565
- YJL022W: null, homozygous diploid, systematic mutation set PMID:24260565
- YJL120W: null, homozygous diploid, systematic mutation set PMID:24260565
- YJL175W: null, homozygous diploid, systematic mutation set PMID:24260565
- YLR126C (putative amidotransferase): null, homozygous diploid, systematic mutation set PMID:24260565
- YML009C-A: null, homozygous diploid, systematic mutation set PMID:24260565
- YND1 (apyrase): null, homozygous diploid, systematic mutation set PMID:24260565
- YPR099C (uncharacterized protein): null, homozygous diploid, systematic mutation set PMID:24260565

Phenotype: resistance to chemicals: decreased (toxaphene)
Parent terms: is a resistance to chemicals: decreased
